Organism: Homo sapiens
Source: miEAA, GO Annotations indirect mature

microRNAs (30):
hsa-miR-1226-3p, hsa-miR-7-5p, hsa-miR-1248, hsa-miR-6513-5p, hsa-miR-524-5p, hsa-miR-6728-5p, hsa-miR-26b-5p, hsa-miR-6512-3p, hsa-miR-3614-3p, hsa-miR-3180-5p, hsa-miR-520d-5p, hsa-miR-186-5p, hsa-miR-203a-3p, hsa-miR-21-5p, hsa-miR-7-2-3p, hsa-miR-5688, hsa-miR-3668, hsa-miR-495-3p, hsa-miR-193b-3p, hsa-miR-708-5p, hsa-miR-4524b-3p, hsa-miR-1290, hsa-miR-218-5p, hsa-miR-6720-5p, hsa-miR-5089-5p,
hsa-miR-7-1-3p, hsa-miR-561-3p, hsa-miR-769-3p, hsa-miR-6849-3p, hsa-miR-450b-3p

microRNA set: DNA topoisomerase type II (double strand cut, ATP-hydrolyzing) activity (GO:0003918)
